# cell acidification variant

Organism: Caenorhabditis elegans
Source: WormBase phenotype annotations

Variations in the processes that reduce the internal pH of a cell (measured by the concentration of the hydrogen ion), compared to control.

Genes whose perturbation gives this phenotype (1):
- vha-12 (V-type proton ATPase subunit B 1): (allele) WBPaper00040818

Further genes annotated to more specific terms (9):
apb-1, ced-1, chc-1, cup-5, rab-5, rab-7, vha-8, vps-39, W03C9.5

Identifier: WBPhenotype:0001393
Parent terms: is a cell homeostasis metabolism variant
Child terms with annotated genes: cell acidification defective (8); increased acidified compartments (1)
